Organism: Homo sapiens
Source: Enrichr library BioPlex 2017
Set type: proteins that physically interact with the named protein or belong to its complex
Resource: http://bioplex.hms.harvard.edu/

Genes (24):
- PNKD (PNKD metallo-beta-lactamase domain containing)
- VPS37D (VPS37D subunit of ESCRT-I)
- KIF16B (kinesin family member 16B)
- KIF1B (kinesin family member 1B)
- STARD9 (StAR related lipid transfer domain containing 9)
- PPP1CC (protein phosphatase 1 catalytic subunit gamma)
- KIF14 (kinesin family member 14)
- TIGD4 (tigger transposable element derived 4)
- KIF1C (kinesin family member 1C)
- TPTE2 (transmembrane phosphoinositide 3-phosphatase and tensin homolog 2)
- KIF13A (kinesin family member 13A)
- KIF3C (kinesin family member 3C)
- KIF18B (kinesin family member 18B)
- KIF18A (kinesin family member 18A)
- DHRS13 (dehydrogenase/reductase 13)
- KIF3B (kinesin family member 3B)
- KIF1A (kinesin family member 1A)
- PPP1CA (protein phosphatase 1 catalytic subunit alpha)
- KIF3A (kinesin family member 3A)
- CCDC89 (coiled-coil domain containing 89)
- KIF15 (kinesin family member 15)
- BBS1 (Bardet-Biedl syndrome 1)
- KIF13B (kinesin family member 13B)
- GORASP2 (golgi reassembly stacking protein 2)

Set: KIAA1279
